# sequence-specific double-stranded DNA binding (GO:1990837)

Organism: Mus musculus
Source: miEAA, GO Annotations indirect mature

microRNAs (492):
mmu-miR-29b-1-5p, mmu-miR-129-2-3p, mmu-miR-615-5p, mmu-miR-615-3p, mmu-miR-706, mmu-miR-148b-3p, mmu-miR-712-5p, mmu-miR-300-3p, mmu-miR-1942, mmu-miR-5132-5p, mmu-miR-466a-5p, mmu-miR-146a-5p, mmu-miR-452-3p, mmu-miR-3067-5p, mmu-miR-23b-3p, mmu-miR-3061-3p, mmu-miR-3089-5p, mmu-miR-1955-5p, mmu-miR-568, mmu-miR-338-3p, mmu-miR-291a-5p, mmu-miR-3965, mmu-miR-15a-5p, mmu-miR-20b-5p, mmu-miR-654-5p,
mmu-miR-490-3p, mmu-miR-466p-3p, mmu-miR-7578, mmu-miR-804, mmu-miR-320-3p, mmu-miR-3968, mmu-miR-511-3p, mmu-miR-453, mmu-miR-466f, mmu-miR-3098-3p, mmu-miR-101a-3p, mmu-miR-1258-5p, mmu-miR-5107-5p, mmu-miR-203-3p, mmu-miR-324-3p, mmu-miR-672-5p, mmu-miR-466n-3p, mmu-miR-1298-5p, mmu-miR-1943-5p, mmu-miR-466m-5p, mmu-miR-181d-5p, mmu-miR-150-5p, mmu-miR-18a-5p, mmu-miR-1968-5p, mmu-miR-381-3p,
mmu-miR-375-3p, mmu-miR-124-5p, mmu-miR-27a-5p, mmu-miR-539-3p, mmu-miR-877-5p, mmu-miR-298-5p, mmu-miR-669f-3p, mmu-miR-207, mmu-miR-27b-3p, mmu-miR-690, mmu-miR-3089-3p, mmu-miR-200b-3p, mmu-miR-24-1-5p, mmu-miR-26b-5p, mmu-miR-1949, mmu-miR-741-3p, mmu-miR-9-5p, mmu-miR-879-5p, mmu-miR-7035-3p, mmu-miR-694, mmu-miR-683, mmu-miR-465a-5p, mmu-miR-669m-3p, mmu-miR-34b-3p, mmu-miR-5098,
mmu-miR-1961, mmu-miR-1928, mmu-miR-3103-3p, mmu-miR-30d-5p, mmu-miR-214-3p, mmu-miR-222-3p, mmu-miR-3074-5p, mmu-miR-677-5p, mmu-miR-342-3p, mmu-let-7i-5p, mmu-miR-3086-5p, mmu-miR-34b-5p, mmu-miR-3085-3p, mmu-miR-30b-5p, mmu-miR-1192, mmu-miR-669m-5p, mmu-miR-1964-5p, mmu-miR-669h-5p, mmu-miR-669n, mmu-miR-3069-5p, mmu-miR-1892, mmu-miR-3470a, mmu-miR-504-5p, mmu-miR-590-3p, mmu-miR-3963,
mmu-miR-1901, mmu-miR-686, mmu-miR-202-3p, mmu-let-7f-5p, mmu-miR-224-5p, mmu-miR-344f-3p, mmu-miR-29a-3p, mmu-miR-669c-5p, mmu-miR-296-5p, mmu-let-7d-5p, mmu-miR-208a-3p, mmu-miR-7013-3p, mmu-miR-350-3p, mmu-miR-466c-3p, mmu-miR-743a-3p, mmu-miR-434-3p, mmu-miR-669o-5p, mmu-miR-185-5p, mmu-miR-16-5p, mmu-miR-216a-5p, mmu-miR-337-3p, mmu-miR-497a-5p, mmu-miR-3076-5p, mmu-miR-692, mmu-miR-376b-3p,
mmu-miR-28b, mmu-miR-449b, mmu-miR-881-3p, mmu-miR-130b-3p, mmu-miR-10b-5p, mmu-miR-7685-5p, mmu-miR-301b-3p, mmu-miR-3057-5p, mmu-miR-412-3p, mmu-miR-21a-5p, mmu-miR-503-5p, mmu-miR-494-3p, mmu-miR-96-5p, mmu-miR-653-5p, mmu-miR-107-3p, mmu-miR-546, mmu-miR-673-3p, mmu-miR-466h-5p, mmu-miR-5133, mmu-miR-1983, mmu-miR-5046, mmu-miR-1896, mmu-miR-1894-5p, mmu-miR-211-5p, mmu-miR-3473d,
mmu-miR-6951-5p, mmu-miR-361-5p, mmu-miR-325-3p, mmu-miR-875-3p, mmu-miR-465b-3p, mmu-miR-5125, mmu-miR-137-3p, mmu-miR-3472, mmu-miR-124-3p, mmu-miR-761, mmu-miR-670-5p, mmu-miR-3108-5p, mmu-miR-1906, mmu-miR-223-3p, mmu-miR-7026-5p, mmu-let-7b-5p, mmu-miR-3572-3p, mmu-miR-466e-5p, mmu-miR-471-3p, mmu-miR-125a-3p, mmu-miR-133b-3p, mmu-miR-541-5p, mmu-miR-145a-5p, mmu-miR-674-5p, mmu-miR-30e-5p,
mmu-miR-186-5p, mmu-miR-684, mmu-miR-3475-3p, mmu-miR-3967, mmu-miR-384-5p, mmu-miR-201-5p, mmu-miR-125b-1-3p, mmu-miR-467f, mmu-miR-1969, mmu-miR-486a-5p, mmu-miR-3069-3p, mmu-miR-24-3p, mmu-miR-23a-3p, mmu-miR-125a-5p, mmu-let-7a-5p, mmu-miR-3971, mmu-miR-465c-3p, mmu-miR-219a-5p, mmu-miR-1264-3p, mmu-miR-3092-3p, mmu-miR-3066-5p, mmu-miR-344e-3p, mmu-miR-488-3p, mmu-miR-466i-5p, mmu-miR-5135,
mmu-miR-20a-5p, mmu-miR-152-3p, mmu-miR-7018-5p, mmu-miR-291b-5p, mmu-miR-455-3p, mmu-miR-297b-5p, mmu-miR-10a-3p, mmu-miR-431-5p, mmu-miR-705, mmu-miR-882, mmu-miR-743b-5p, mmu-miR-3093-5p, mmu-miR-1199-5p, mmu-miR-7042-3p, mmu-miR-369-3p, mmu-miR-5110, mmu-miR-467g, mmu-miR-466e-3p, mmu-miR-221-3p, mmu-miR-669l-5p, mmu-miR-3101-5p, mmu-miR-140-5p, mmu-miR-485-5p, mmu-miR-29c-3p, mmu-miR-344g-3p,
mmu-miR-3109-3p, mmu-miR-669p-5p, mmu-miR-543-3p, mmu-miR-703, mmu-miR-335-3p, mmu-miR-335-5p, mmu-miR-493-3p, mmu-miR-200a-3p, mmu-miR-721, mmu-miR-363-5p, mmu-miR-3087-3p, mmu-miR-208a-5p, mmu-miR-5129-5p, mmu-miR-362-5p, mmu-miR-142a-5p, mmu-miR-1941-5p, mmu-miR-376c-3p, mmu-miR-5626-3p, mmu-miR-93-5p, mmu-miR-326-3p, mmu-miR-1195, mmu-miR-329-3p, mmu-miR-1907, mmu-miR-351-5p, mmu-let-7g-5p,
mmu-miR-30a-5p, mmu-miR-31-5p, mmu-miR-466d-5p, mmu-miR-876-5p, mmu-miR-294-3p, mmu-miR-295-3p, mmu-miR-7217-5p, mmu-miR-98-5p, mmu-miR-17-5p, mmu-miR-466g, mmu-miR-343, mmu-miR-466l-5p, mmu-miR-499-5p, mmu-miR-346-5p, mmu-miR-380-3p, mmu-miR-1929-5p, mmu-miR-466k, mmu-miR-302b-3p, mmu-miR-466f-3p, mmu-miR-582-5p, mmu-miR-490-5p, mmu-miR-669f-5p, mmu-miR-590-5p, mmu-miR-7220-5p, mmu-miR-200c-3p,
mmu-miR-134-5p, mmu-miR-3470b, mmu-miR-1903, mmu-miR-664-3p, mmu-miR-26a-5p, mmu-miR-665-3p, mmu-miR-199a-3p, mmu-miR-5101, mmu-miR-6927-3p, mmu-miR-547-3p, mmu-miR-451a, mmu-miR-6945-3p, mmu-miR-1190, mmu-miR-466d-3p, mmu-miR-466q, mmu-miR-15b-5p, mmu-miR-344d-3p, mmu-miR-3473c, mmu-miR-465c-5p, mmu-miR-105, mmu-miR-204-5p, mmu-miR-1188-5p, mmu-miR-297a-5p, mmu-miR-466p-5p, mmu-let-7e-5p,
mmu-miR-136-5p, mmu-miR-3969, mmu-miR-3102-5p, mmu-miR-141-3p, mmu-miR-323-3p, mmu-miR-302d-3p, mmu-miR-330-5p, mmu-miR-1946a, mmu-miR-2183, mmu-miR-216b-5p, mmu-miR-466j, mmu-miR-153-3p, mmu-miR-5121, mmu-miR-3078-5p, mmu-miR-374c-5p, mmu-miR-126a-5p, mmu-miR-362-3p, mmu-miR-491-5p, mmu-miR-106a-5p, mmu-miR-5126, mmu-miR-199a-5p, mmu-miR-148a-3p, mmu-miR-155-5p, mmu-miR-425-5p, mmu-miR-28c,
mmu-miR-188-5p, mmu-miR-210-3p, mmu-miR-24-2-5p, mmu-miR-764-3p, mmu-miR-421-3p, mmu-miR-758-3p, mmu-miR-34c-5p, mmu-miR-5119, mmu-miR-3064-5p, mmu-miR-3062-5p, mmu-miR-363-3p, mmu-miR-466a-3p, mmu-miR-669c-3p, mmu-miR-34a-3p, mmu-miR-669b-5p, mmu-miR-671-3p, mmu-miR-760-5p, mmu-miR-374b-5p, mmu-miR-132-3p, mmu-let-7c-5p, mmu-miR-92a-3p, mmu-miR-218-5p, mmu-miR-322-5p, mmu-miR-202-5p, mmu-miR-6901-3p,
mmu-miR-3086-3p, mmu-miR-598-3p, mmu-miR-127-3p, mmu-miR-1960, mmu-miR-133a-3p, mmu-miR-146a-3p, mmu-miR-687, mmu-miR-1b-5p, mmu-miR-290a-5p, mmu-miR-27a-3p, mmu-miR-139-5p, mmu-miR-3097-3p, mmu-miR-3063-3p, mmu-miR-143-3p, mmu-miR-3093-3p, mmu-miR-1897-5p, mmu-miR-7a-5p, mmu-miR-1912-3p, mmu-miR-742-3p, mmu-miR-717, mmu-miR-495-3p, mmu-miR-1948-3p, mmu-miR-6940-3p, mmu-miR-465b-5p, mmu-miR-1897-3p,
mmu-miR-297b-3p, mmu-miR-452-5p, mmu-miR-1194, mmu-miR-292a-5p, mmu-miR-759, mmu-miR-29b-3p, mmu-miR-377-3p, mmu-miR-3090-3p, mmu-miR-142a-3p, mmu-miR-130a-3p, mmu-miR-206-3p, mmu-miR-128-3p, mmu-miR-466l-3p, mmu-miR-3091-5p, mmu-miR-125b-5p, mmu-miR-511-5p, mmu-miR-3961, mmu-miR-30c-5p, mmu-miR-125b-2-3p, mmu-miR-466n-5p, mmu-miR-34a-5p, mmu-miR-1839-5p, mmu-miR-19b-3p, mmu-miR-3102-3p, mmu-miR-327,
mmu-miR-484, mmu-miR-365-3p, mmu-miR-291a-3p, mmu-miR-3095-5p, mmu-miR-3618-3p, mmu-miR-5127, mmu-miR-1198-5p, mmu-miR-1a-3p, mmu-miR-466i-3p, mmu-miR-196a-5p, mmu-miR-106b-5p, mmu-miR-370-3p, mmu-miR-7b-5p, mmu-miR-340-5p, mmu-miR-344b-3p, mmu-miR-1962, mmu-miR-450b-5p, mmu-miR-297c-5p, mmu-miR-5114, mmu-miR-1953, mmu-miR-205-5p, mmu-miR-1941-3p, mmu-miR-2861, mmu-miR-22-3p, mmu-miR-1251-5p,
mmu-miR-5130, mmu-miR-672-3p, mmu-miR-323-5p, mmu-miR-466m-3p, mmu-miR-466o-3p, mmu-miR-139-3p, mmu-miR-465a-3p, mmu-miR-466b-3p, mmu-miR-883b-5p, mmu-miR-122-5p, mmu-miR-190a-5p, mmu-miR-384-3p, mmu-miR-1187, mmu-miR-126a-3p, mmu-miR-3071-5p, mmu-miR-3059-5p, mmu-miR-7025-5p, mmu-miR-5113, mmu-miR-3110-5p, mmu-miR-129-5p, mmu-miR-302a-3p, mmu-miR-539-5p, mmu-miR-1933-3p, mmu-miR-295-5p, mmu-miR-709,
mmu-miR-208b-3p, mmu-miR-669a-5p, mmu-miR-3082-3p, mmu-miR-6998-3p, mmu-miR-149-5p, mmu-miR-669g, mmu-miR-3082-5p, mmu-miR-592-5p, mmu-miR-182-5p, mmu-miR-339-5p, mmu-miR-669d-5p, mmu-miR-693-3p, mmu-miR-143-5p, mmu-miR-103-3p, mmu-miR-681, mmu-miR-3065-5p, mmu-miR-181a-5p, mmu-miR-3473a, mmu-miR-195a-5p, mmu-miR-5120, mmu-miR-7648-5p, mmu-miR-3474, mmu-miR-129-1-3p, mmu-miR-135a-5p, mmu-miR-294-5p,
mmu-miR-10a-5p, mmu-miR-212-3p, mmu-miR-344f-5p, mmu-miR-410-3p, mmu-miR-470-5p, mmu-miR-449c-5p, mmu-miR-540-3p, mmu-miR-743b-3p, mmu-miR-3084-3p, mmu-miR-7233-3p, mmu-miR-760-3p, mmu-miR-3095-3p, mmu-miR-449a-5p, mmu-miR-138-5p, mmu-miR-33-5p, mmu-miR-3097-5p, mmu-miR-1967
